Organism: Mus musculus
Source: miEAA, GO Annotations indirect mature

microRNAs (1):
- mmu-miR-19b-3p

microRNA set: endoplasmic reticulum membrane fusion (GO:0016320)
